# cadherin binding (GO:0045296) (part 2 of 2)

Organism: Homo sapiens
Source: miEAA, GO Annotations indirect mature

microRNAs, continued:
hsa-miR-6509-3p hsa-miR-6874-3p hsa-miR-4769-5p hsa-miR-4328 hsa-miR-2053 hsa-miR-301a-3p hsa-miR-6763-5p hsa-miR-7114-5p hsa-miR-3646 hsa-miR-101-3p hsa-miR-4733-3p hsa-miR-4638-5p hsa-miR-592 hsa-miR-517b-3p hsa-miR-6511a-5p hsa-miR-127-3p hsa-miR-7154-5p hsa-miR-6747-5p hsa-miR-379-3p hsa-miR-548d-5p hsa-miR-124-5p hsa-miR-3168 hsa-miR-6732-5p hsa-miR-548au-5p hsa-miR-4275
hsa-miR-548g-5p hsa-miR-4687-5p hsa-miR-4690-3p hsa-miR-6769a-5p hsa-miR-3152-5p hsa-miR-3940-3p hsa-miR-4782-5p hsa-miR-548aj-5p hsa-miR-2116-5p hsa-miR-3120-5p hsa-miR-5190 hsa-miR-4259 hsa-miR-122b-3p hsa-miR-3194-5p hsa-miR-3681-5p hsa-miR-485-5p hsa-miR-4270 hsa-miR-6744-5p hsa-miR-493-5p hsa-miR-656-3p hsa-miR-1207-5p hsa-miR-8060 hsa-miR-4496 hsa-miR-6872-3p hsa-miR-548f-3p
hsa-miR-767-3p hsa-miR-876-3p hsa-miR-548b-3p hsa-miR-6860 hsa-miR-3924 hsa-miR-4749-3p hsa-miR-6082 hsa-miR-4261 hsa-miR-6732-3p hsa-miR-622 hsa-miR-523-5p hsa-miR-6894-3p hsa-miR-598-5p hsa-miR-6892-3p hsa-miR-378b hsa-miR-5588-3p hsa-miR-3122 hsa-miR-4716-5p hsa-miR-6719-3p hsa-miR-6499-5p hsa-miR-548f-5p hsa-miR-5590-3p hsa-miR-545-3p hsa-miR-6513-5p hsa-miR-5008-5p
hsa-miR-3138 hsa-miR-2054 hsa-miR-548e-5p hsa-miR-4797-5p hsa-miR-204-3p hsa-miR-7976 hsa-miR-150-3p hsa-miR-6754-5p hsa-miR-520c-3p hsa-miR-23a-3p hsa-miR-27b-3p hsa-miR-4701-3p hsa-miR-548ac hsa-miR-6894-5p hsa-miR-3123 hsa-miR-5011-3p hsa-miR-7853-5p hsa-miR-4768-3p hsa-miR-4422 hsa-miR-4756-3p hsa-miR-520g-3p hsa-miR-936 hsa-miR-23b-3p hsa-miR-3135b hsa-miR-548aq-5p
hsa-miR-1285-5p hsa-miR-1224-5p hsa-miR-7159-5p hsa-miR-6515-3p hsa-miR-4761-5p hsa-miR-6764-5p hsa-miR-146a-5p hsa-miR-6873-5p hsa-miR-411-3p hsa-miR-3939 hsa-miR-575 hsa-miR-1247-5p hsa-miR-570-5p hsa-miR-7-1-3p hsa-miR-6768-5p hsa-miR-4508 hsa-miR-6754-3p hsa-miR-6801-3p hsa-miR-4639-3p hsa-miR-100-5p hsa-miR-5003-3p hsa-miR-6787-3p hsa-miR-583 hsa-miR-30c-2-3p hsa-miR-466
hsa-miR-668-5p hsa-miR-4421 hsa-miR-4706 hsa-miR-877-3p hsa-miR-3130-3p hsa-miR-6761-5p hsa-miR-8085 hsa-miR-190a-5p hsa-miR-4540 hsa-miR-518c-5p hsa-miR-6879-5p hsa-miR-4739 hsa-miR-664a-5p hsa-miR-532-3p hsa-miR-4303 hsa-miR-4453 hsa-miR-567 hsa-miR-6165 hsa-miR-595 hsa-miR-4776-3p hsa-miR-4471 hsa-miR-101-5p hsa-miR-4659b-5p hsa-miR-3147 hsa-miR-516b-5p
hsa-miR-4675 hsa-miR-20b-3p hsa-miR-4510 hsa-miR-484 hsa-miR-1224-3p hsa-miR-342-5p hsa-miR-6807-5p hsa-miR-542-3p hsa-miR-4446-5p hsa-miR-4293 hsa-miR-96-5p hsa-miR-6883-5p hsa-miR-4329 hsa-miR-6826-3p hsa-miR-548ad-3p hsa-miR-6792-5p hsa-miR-126-5p hsa-miR-4524b-3p hsa-miR-767-5p hsa-miR-6795-5p hsa-miR-661 hsa-miR-6813-3p hsa-miR-4726-3p hsa-miR-4659b-3p hsa-miR-6833-5p
hsa-miR-3977 hsa-miR-554 hsa-miR-922 hsa-miR-6846-5p hsa-miR-24-3p hsa-miR-4447 hsa-miR-571 hsa-miR-4265 hsa-miR-1199-5p hsa-miR-4505 hsa-miR-3943 hsa-miR-3919 hsa-miR-6778-3p hsa-miR-374c-5p hsa-miR-128-1-5p hsa-miR-4535 hsa-miR-3166 hsa-miR-6823-5p hsa-miR-3942-5p hsa-miR-5582-3p hsa-miR-221-5p hsa-miR-4666b hsa-miR-5700 hsa-miR-520g-5p hsa-miR-130b-5p
hsa-miR-449a hsa-miR-1250-3p hsa-miR-548ax hsa-miR-1183 hsa-miR-4464 hsa-miR-4722-3p hsa-miR-5690 hsa-miR-4797-3p hsa-miR-3911 hsa-miR-6717-5p hsa-miR-548ap-5p hsa-miR-150-5p hsa-miR-7108-5p hsa-miR-526b-5p hsa-miR-3689b-5p hsa-miR-8088 hsa-miR-3679-5p hsa-miR-6816-5p hsa-miR-589-5p hsa-miR-4435 hsa-miR-942-3p hsa-miR-4286 hsa-miR-570-3p hsa-miR-4664-5p hsa-miR-892c-5p
hsa-miR-4662a-3p hsa-miR-7158-3p hsa-miR-6088 hsa-miR-6788-5p hsa-miR-6812-3p hsa-miR-3909 hsa-miR-5691 hsa-miR-1227-3p hsa-miR-509-3-5p hsa-miR-411-5p hsa-miR-4778-5p hsa-miR-5585-5p hsa-miR-576-3p hsa-miR-3184-3p hsa-miR-33b-5p hsa-miR-548n hsa-miR-4469 hsa-miR-211-3p hsa-miR-1268a hsa-miR-660-3p hsa-miR-4521 hsa-miR-193b-3p hsa-miR-3960 hsa-miR-329-5p hsa-miR-3688-5p
hsa-miR-139-3p hsa-miR-500b-3p hsa-miR-3926 hsa-miR-4434 hsa-miR-6766-5p hsa-miR-6779-5p hsa-miR-4743-3p hsa-miR-4729 hsa-miR-365b-3p hsa-miR-517-5p hsa-miR-4263 hsa-miR-4262 hsa-miR-3689a-5p hsa-miR-6073 hsa-miR-497-5p hsa-miR-3064-3p hsa-miR-656-5p hsa-miR-1303 hsa-miR-5189-5p hsa-miR-761 hsa-miR-3115 hsa-miR-8064 hsa-miR-1236-5p hsa-miR-320b hsa-miR-3144-5p
hsa-miR-1238-3p hsa-miR-6751-5p hsa-miR-4651 hsa-miR-1538 hsa-miR-6834-3p hsa-miR-548t-3p hsa-miR-125b-5p hsa-miR-134-5p hsa-miR-4727-5p hsa-miR-6128 hsa-miR-4645-5p hsa-miR-299-5p hsa-miR-7702 hsa-miR-3942-3p hsa-miR-1295b-5p hsa-miR-4695-3p hsa-miR-135b-5p hsa-miR-660-5p hsa-miR-3674 hsa-miR-3184-5p hsa-miR-4673 hsa-miR-8084 hsa-miR-3074-3p hsa-miR-29a-5p hsa-miR-3920
hsa-miR-4474-3p hsa-miR-4696 hsa-miR-374b-5p hsa-miR-1233-3p hsa-miR-593-5p hsa-miR-33b-3p hsa-miR-5193 hsa-miR-4526 hsa-miR-151b hsa-miR-6501-5p hsa-miR-1294 hsa-miR-6810-3p hsa-miR-4676-5p hsa-miR-6867-5p hsa-miR-4760-3p hsa-miR-548ah-3p hsa-miR-382-5p hsa-miR-3143 hsa-miR-4436b-3p hsa-miR-3144-3p hsa-miR-4515 hsa-miR-6760-5p hsa-miR-4644 hsa-miR-1178-3p hsa-miR-4524a-5p
hsa-miR-185-3p hsa-miR-6129 hsa-miR-372-5p hsa-miR-132-3p hsa-miR-324-3p hsa-miR-4685-3p hsa-miR-3156-5p hsa-miR-3136-3p hsa-miR-3677-5p hsa-miR-106a-5p hsa-miR-665 hsa-miR-8055 hsa-miR-125a-5p hsa-miR-6847-3p hsa-miR-3176 hsa-miR-548ba hsa-miR-1283 hsa-miR-2682-5p hsa-miR-8059 hsa-miR-6873-3p hsa-miR-4477a hsa-miR-326 hsa-miR-7515 hsa-miR-4654 hsa-miR-941
hsa-miR-6743-3p hsa-miR-6797-5p hsa-miR-3145-5p hsa-miR-506-5p hsa-miR-7162-3p hsa-miR-6741-5p hsa-miR-136-3p hsa-miR-664a-3p hsa-miR-6895-5p hsa-miR-639 hsa-miR-1279 hsa-miR-24-2-5p hsa-miR-518f-5p hsa-miR-1343-5p hsa-miR-3149 hsa-miR-192-3p hsa-miR-512-3p hsa-miR-4766-5p hsa-miR-6882-5p hsa-miR-15b-3p hsa-miR-8079 hsa-miR-6815-5p hsa-miR-6766-3p hsa-miR-6883-3p hsa-miR-18a-3p
hsa-miR-6728-5p hsa-miR-519c-5p hsa-miR-4529-3p hsa-miR-6501-3p hsa-miR-4666a-3p hsa-miR-615-5p hsa-miR-34c-5p hsa-miR-5004-3p hsa-miR-557 hsa-miR-328-3p hsa-let-7a-5p hsa-miR-6870-5p hsa-miR-548o-3p hsa-miR-4297 hsa-miR-6074 hsa-miR-320c hsa-miR-4433a-5p hsa-miR-296-3p hsa-miR-19b-3p hsa-miR-1276 hsa-miR-410-5p hsa-miR-655-3p hsa-miR-361-5p hsa-miR-4272 hsa-miR-4799-5p
hsa-miR-5688 hsa-miR-505-5p hsa-miR-6849-3p hsa-miR-99b-3p hsa-miR-499a-5p hsa-miR-365a-3p hsa-miR-6749-3p hsa-miR-4441 hsa-miR-939-5p hsa-miR-3973 hsa-miR-183-3p hsa-miR-21-3p hsa-miR-455-5p hsa-miR-1206 hsa-miR-6851-5p hsa-miR-4743-5p hsa-miR-6866-3p hsa-miR-4300 hsa-miR-7150 hsa-miR-3130-5p hsa-miR-367-5p hsa-miR-6090 hsa-let-7d-5p hsa-miR-7160-5p hsa-miR-3155a
hsa-miR-6884-5p hsa-miR-4720-3p hsa-miR-2467-3p hsa-miR-5088-5p hsa-miR-335-3p hsa-miR-520f-5p hsa-miR-373-5p hsa-miR-4509 hsa-miR-5001-3p hsa-miR-5197-3p hsa-miR-1264 hsa-miR-605-5p hsa-miR-1266-3p hsa-miR-299-3p hsa-miR-4494 hsa-miR-1278 hsa-miR-4642 hsa-miR-6791-3p hsa-miR-4280 hsa-miR-3158-3p hsa-miR-4305 hsa-miR-7156-5p hsa-miR-4634 hsa-miR-6859-3p hsa-miR-219a-5p
hsa-miR-635 hsa-miR-759 hsa-miR-6789-5p hsa-miR-588 hsa-miR-6815-3p hsa-miR-3915 hsa-miR-6730-5p hsa-miR-93-3p hsa-miR-4699-5p hsa-miR-519c-3p hsa-miR-23c hsa-miR-5191 hsa-miR-3622a-5p hsa-miR-6747-3p hsa-miR-4652-3p hsa-miR-103a-3p hsa-miR-6805-5p hsa-miR-6126 hsa-miR-4727-3p hsa-miR-378d hsa-miR-218-1-3p hsa-miR-892b hsa-miR-758-3p hsa-miR-3666 hsa-miR-6072
hsa-miR-203b-3p hsa-miR-3139 hsa-miR-92b-3p hsa-miR-579-3p hsa-let-7a-3p hsa-miR-4470 hsa-miR-2909 hsa-miR-302d-3p hsa-miR-3928-3p hsa-miR-6133 hsa-miR-8063 hsa-miR-3944-5p hsa-miR-1207-3p hsa-miR-671-5p hsa-miR-3908 hsa-miR-199a-3p hsa-miR-1-5p hsa-miR-1275 hsa-miR-550b-3p hsa-miR-219b-3p hsa-miR-3925-3p hsa-miR-4444 hsa-miR-148a-3p hsa-miR-548at-3p hsa-miR-4436b-5p
hsa-miR-3689c hsa-miR-4330 hsa-miR-5047 hsa-miR-4713-3p hsa-miR-1268b hsa-miR-4745-5p hsa-miR-4433a-3p hsa-miR-6783-5p hsa-miR-4802-3p hsa-miR-4499 hsa-miR-876-5p hsa-miR-3140-5p hsa-miR-4497 hsa-miR-3614-5p hsa-miR-3171 hsa-miR-3651 hsa-miR-6885-3p hsa-miR-6819-5p hsa-miR-1301-3p hsa-miR-7151-3p hsa-miR-6834-5p hsa-miR-6132 hsa-miR-4723-3p hsa-miR-100-3p hsa-miR-4778-3p
hsa-miR-5684 hsa-miR-4273 hsa-miR-4804-5p hsa-miR-4512 hsa-miR-520f-3p hsa-miR-4252 hsa-miR-181a-3p hsa-miR-30b-3p hsa-miR-4482-5p hsa-miR-887-5p hsa-miR-573 hsa-miR-1290 hsa-miR-6721-5p hsa-miR-4781-3p hsa-miR-1288-5p hsa-miR-7158-5p hsa-miR-6805-3p hsa-miR-520a-5p hsa-miR-382-3p hsa-miR-21-5p hsa-miR-6821-3p hsa-miR-5192 hsa-miR-551b-5p hsa-miR-188-5p hsa-let-7f-1-3p
hsa-miR-1297 hsa-miR-432-3p hsa-miR-483-5p hsa-miR-4264 hsa-miR-4694-3p hsa-miR-2276-5p hsa-miR-6772-3p hsa-miR-601 hsa-miR-875-5p hsa-miR-4424 hsa-miR-6507-5p hsa-miR-625-3p hsa-miR-591 hsa-miR-4489 hsa-miR-6727-3p hsa-miR-6781-5p hsa-miR-4445-5p hsa-miR-6887-5p hsa-miR-451b hsa-miR-4299 hsa-miR-4803 hsa-miR-4475 hsa-miR-320d hsa-miR-3187-5p hsa-miR-6715b-3p
hsa-miR-30d-3p hsa-miR-1322 hsa-miR-3619-3p hsa-miR-9-5p hsa-miR-548az-5p hsa-miR-371b-5p hsa-miR-455-3p hsa-miR-487a-5p hsa-miR-3162-3p hsa-miR-1200 hsa-miR-4659a-3p hsa-miR-4503 hsa-miR-6858-5p hsa-miR-1237-5p hsa-miR-4712-3p hsa-miR-1252-3p hsa-miR-6804-5p hsa-miR-3174 hsa-miR-5004-5p hsa-miR-6728-3p hsa-miR-4436a hsa-miR-1909-5p hsa-miR-5571-3p hsa-miR-424-3p hsa-miR-1271-5p
hsa-miR-602 hsa-miR-4325 hsa-miR-3934-5p hsa-miR-4764-5p hsa-miR-3662 hsa-miR-486-5p hsa-miR-6770-5p hsa-miR-3199 hsa-miR-3665 hsa-miR-6886-3p hsa-miR-516a-3p hsa-miR-7846-3p hsa-miR-187-3p hsa-miR-8077 hsa-miR-6847-5p hsa-miR-520e-3p hsa-miR-6720-3p hsa-miR-329-3p hsa-miR-377-5p hsa-miR-654-5p hsa-miR-15a-5p hsa-miR-3945 hsa-miR-1225-5p hsa-miR-1252-5p hsa-miR-338-3p
hsa-miR-3682-5p hsa-miR-4302 hsa-miR-6736-5p hsa-miR-5007-5p hsa-miR-6715b-5p hsa-miR-128-2-5p hsa-miR-548a-5p hsa-miR-548h-3p hsa-miR-4429 hsa-miR-5699-3p hsa-miR-4668-3p hsa-miR-548ar-3p hsa-miR-5692b hsa-miR-3160-3p hsa-miR-3153 hsa-miR-3617-3p hsa-miR-4522 hsa-miR-148b-3p hsa-miR-585-5p hsa-miR-6735-3p hsa-miR-769-5p hsa-miR-6836-3p hsa-miR-8087 hsa-miR-944 hsa-miR-323b-5p
hsa-miR-7162-5p hsa-miR-2392 hsa-miR-142-3p hsa-miR-4291 hsa-miR-6878-3p hsa-miR-6826-5p hsa-miR-6804-3p hsa-miR-664b-3p hsa-miR-6881-3p hsa-miR-6891-3p hsa-miR-4668-5p hsa-miR-4700-3p hsa-miR-3938 hsa-miR-302b-3p hsa-miR-5591-3p hsa-miR-378a-5p hsa-miR-522-3p hsa-miR-6824-5p hsa-miR-6809-5p hsa-miR-515-5p hsa-miR-3191-5p hsa-miR-1238-5p hsa-miR-7155-3p hsa-miR-6722-3p hsa-miR-5588-5p
hsa-miR-6756-5p hsa-let-7c-3p hsa-miR-4311 hsa-miR-4440 hsa-miR-4723-5p hsa-miR-4763-5p hsa-miR-4533 hsa-miR-593-3p hsa-miR-6515-5p hsa-miR-361-3p hsa-miR-6862-3p hsa-miR-320a-3p hsa-miR-940 hsa-miR-6885-5p hsa-miR-3925-5p hsa-miR-23b-5p hsa-miR-16-1-3p hsa-miR-3190-5p hsa-miR-6839-5p hsa-miR-8065 hsa-miR-2278 hsa-miR-6886-5p hsa-miR-503-3p hsa-miR-1281 hsa-miR-762
hsa-miR-4763-3p hsa-miR-7843-5p hsa-miR-217-5p hsa-miR-3619-5p hsa-miR-548at-5p hsa-miR-5002-5p hsa-miR-6876-5p hsa-miR-6794-5p hsa-miR-519a-3p hsa-miR-568 hsa-miR-6861-5p hsa-miR-6739-5p hsa-miR-4691-5p hsa-miR-552-5p hsa-miR-6848-5p hsa-miR-30e-5p hsa-miR-4679 hsa-miR-5701 hsa-miR-497-3p hsa-miR-599 hsa-miR-6854-3p hsa-miR-8073 hsa-miR-4669 hsa-miR-136-5p hsa-miR-6759-3p
hsa-miR-4711-5p hsa-miR-196b-3p hsa-miR-375-3p hsa-miR-769-3p hsa-miR-4717-5p hsa-miR-381-3p hsa-miR-548h-5p hsa-miR-4646-3p hsa-miR-3649 hsa-miR-1912-3p hsa-miR-4498 hsa-miR-1229-5p hsa-miR-149-3p hsa-miR-4327 hsa-miR-1292-5p hsa-miR-7106-3p hsa-miR-4735-5p hsa-miR-526a-5p hsa-miR-92a-3p hsa-miR-3182 hsa-miR-548d-3p hsa-miR-6857-5p hsa-miR-519b-3p hsa-miR-8082 hsa-miR-205-5p
hsa-miR-4254 hsa-miR-7973 hsa-miR-3126-5p hsa-miR-3610 hsa-miR-637 hsa-miR-3173-3p hsa-miR-345-3p hsa-miR-29b-3p hsa-miR-33a-3p hsa-miR-190b-5p hsa-miR-6745 hsa-miR-450a-5p hsa-miR-4697-5p hsa-miR-1247-3p hsa-miR-130a-3p hsa-miR-331-3p hsa-miR-6756-3p hsa-miR-10b-5p hsa-miR-301a-5p hsa-miR-5685 hsa-miR-1289 hsa-miR-1260b hsa-miR-3978 hsa-miR-510-5p hsa-miR-6832-5p
hsa-miR-506-3p hsa-miR-6800-5p hsa-miR-4283 hsa-miR-1226-3p hsa-miR-4477b hsa-miR-192-5p hsa-miR-4640-5p hsa-miR-30a-5p hsa-miR-4463 hsa-miR-5581-3p hsa-miR-4760-5p hsa-miR-3689d hsa-miR-548ae-5p hsa-miR-8070 hsa-miR-16-5p hsa-miR-4746-3p hsa-miR-548v hsa-miR-4786-5p hsa-miR-8072 hsa-miR-4677-5p hsa-miR-135a-5p hsa-miR-4722-5p hsa-miR-3145-3p hsa-miR-133a-3p hsa-miR-6743-5p
hsa-miR-6753-5p hsa-miR-6793-5p hsa-miR-1295b-3p hsa-miR-4478 hsa-miR-454-5p hsa-miR-450a-2-3p hsa-miR-6510-5p hsa-miR-642b-3p hsa-miR-4665-5p hsa-miR-5000-5p hsa-miR-6835-5p hsa-miR-4446-3p hsa-miR-4765 hsa-miR-6776-3p hsa-miR-489-3p hsa-miR-330-5p hsa-miR-519d-5p hsa-miR-141-3p hsa-miR-548k hsa-miR-3151-5p hsa-miR-3117-3p hsa-miR-1236-3p hsa-miR-885-3p hsa-miR-6796-5p hsa-miR-548e-3p
hsa-miR-3675-5p hsa-miR-6803-5p hsa-miR-1287-5p hsa-miR-1256 hsa-miR-4688 hsa-miR-4516 hsa-miR-3189-5p hsa-miR-6516-3p hsa-miR-5695 hsa-miR-676-5p hsa-miR-1265 hsa-miR-8062 hsa-miR-3974 hsa-miR-4518 hsa-miR-1226-5p hsa-miR-7161-5p hsa-miR-7845-5p hsa-miR-6820-3p hsa-miR-518e-5p hsa-miR-509-5p hsa-miR-505-3p hsa-miR-4775 hsa-miR-548al hsa-miR-494-5p hsa-miR-6780a-3p
hsa-miR-3116 hsa-miR-3156-3p hsa-miR-4520-3p hsa-miR-30c-5p hsa-miR-301b-5p hsa-miR-422a hsa-miR-1468-3p hsa-miR-4652-5p hsa-miR-6793-3p hsa-miR-532-5p hsa-miR-6722-5p hsa-miR-520c-5p hsa-miR-548m hsa-miR-888-5p hsa-miR-7975 hsa-miR-564 hsa-miR-3196 hsa-miR-577 hsa-miR-6798-5p hsa-miR-3180-3p hsa-miR-4676-3p hsa-miR-574-3p hsa-miR-765 hsa-miR-875-3p hsa-miR-6499-3p
hsa-miR-6516-5p hsa-miR-3940-5p hsa-miR-369-3p hsa-miR-3157-5p hsa-miR-181c-5p hsa-miR-155-3p hsa-miR-3190-3p hsa-miR-1296-3p hsa-miR-155-5p hsa-miR-4795-3p hsa-let-7g-5p hsa-miR-3616-5p hsa-miR-544a hsa-miR-3675-3p hsa-miR-6790-5p hsa-miR-4705 hsa-miR-4294 hsa-miR-1270 hsa-miR-92a-2-5p hsa-miR-2113 hsa-miR-5197-5p hsa-miR-29c-3p hsa-miR-181a-2-3p hsa-miR-4433b-5p hsa-miR-5093
hsa-miR-943 hsa-miR-3671 hsa-miR-4483 hsa-miR-6068 hsa-miR-6849-5p hsa-miR-1227-5p hsa-miR-3922-5p hsa-miR-3622b-3p hsa-miR-4683 hsa-miR-4738-3p hsa-miR-4531 hsa-miR-490-3p hsa-miR-6811-3p hsa-miR-6852-3p hsa-miR-7153-5p hsa-miR-552-3p hsa-miR-93-5p hsa-miR-6729-5p hsa-miR-4257 hsa-miR-526b-3p hsa-miR-3609 hsa-miR-652-3p hsa-miR-548ay-3p hsa-miR-7110-5p hsa-miR-5186
hsa-miR-4472 hsa-miR-153-3p hsa-miR-2681-5p hsa-miR-885-5p hsa-miR-6777-5p hsa-miR-642a-3p hsa-miR-330-3p hsa-miR-548aq-3p hsa-miR-3913-5p hsa-miR-425-3p hsa-miR-6769b-3p hsa-miR-4744 hsa-miR-5703 hsa-miR-302a-3p hsa-miR-1262 hsa-miR-4536-3p hsa-miR-208a-3p hsa-miR-4670-3p hsa-miR-5087 hsa-miR-4698 hsa-miR-514b-5p hsa-miR-744-5p hsa-miR-4733-5p hsa-miR-130b-3p hsa-let-7e-5p
hsa-miR-6862-5p hsa-miR-525-5p hsa-miR-96-3p hsa-miR-125b-1-3p hsa-miR-6890-3p hsa-miR-1202 hsa-miR-4633-5p hsa-miR-3661 hsa-miR-6752-3p hsa-miR-6780b-5p hsa-miR-5092 hsa-miR-5689 hsa-miR-499a-3p hsa-miR-302d-5p hsa-miR-365a-5p hsa-miR-3194-3p hsa-miR-216b-3p hsa-miR-6744-3p hsa-miR-1306-5p hsa-miR-4298 hsa-miR-488-5p hsa-miR-3689f hsa-miR-4793-3p hsa-miR-362-3p hsa-miR-4276
hsa-let-7b-3p hsa-miR-6720-5p hsa-miR-935 hsa-miR-6742-5p hsa-miR-510-3p hsa-miR-493-3p hsa-miR-6083 hsa-miR-634 hsa-miR-4255 hsa-miR-6875-3p hsa-miR-4449 hsa-miR-4690-5p hsa-miR-4751 hsa-miR-3198 hsa-miR-1244 hsa-miR-3650 hsa-miR-6794-3p hsa-miR-646 hsa-miR-3125 hsa-miR-3658 hsa-miR-3162-5p hsa-miR-4798-3p hsa-miR-337-3p hsa-miR-3121-3p hsa-miR-7157-5p
hsa-miR-4691-3p hsa-miR-942-5p hsa-miR-548ai hsa-miR-6809-3p hsa-miR-501-5p hsa-miR-4491 hsa-miR-6889-5p hsa-miR-3118 hsa-miR-1249-5p hsa-miR-8075 hsa-miR-4295 hsa-miR-556-3p hsa-miR-4452 hsa-miR-6740-3p hsa-miR-6500-3p hsa-miR-6746-3p hsa-miR-92b-5p hsa-miR-4301 hsa-miR-4643 hsa-miR-99a-5p hsa-miR-6879-3p hsa-miR-6774-5p hsa-miR-544b hsa-miR-4519 hsa-miR-6818-3p
hsa-miR-3613-3p hsa-miR-1269a hsa-miR-378g hsa-miR-200b-3p hsa-miR-548u hsa-miR-5681a hsa-miR-6750-3p hsa-miR-1343-3p hsa-miR-6780a-5p hsa-miR-4774-3p hsa-miR-873-3p hsa-miR-8052 hsa-miR-6871-5p hsa-miR-381-5p hsa-miR-3659 hsa-miR-6748-5p hsa-miR-5187-3p hsa-miR-1299 hsa-miR-206 hsa-miR-376c-3p hsa-miR-4319 hsa-miR-663a hsa-miR-1286 hsa-miR-4493 hsa-miR-6796-3p
hsa-miR-658 hsa-miR-638 hsa-miR-5009-3p hsa-miR-3175 hsa-miR-141-5p hsa-miR-6818-5p hsa-miR-548ar-5p hsa-miR-7856-5p hsa-miR-518f-3p hsa-miR-6806-3p hsa-miR-106a-3p hsa-miR-4707-5p hsa-miR-675-3p hsa-miR-22-3p hsa-miR-4661-5p hsa-miR-1228-5p hsa-miR-4780 hsa-miR-1255b-5p hsa-miR-548l hsa-miR-15b-5p hsa-miR-1914-3p hsa-miR-6839-3p hsa-miR-3611 hsa-miR-4663 hsa-miR-320e
hsa-miR-3197 hsa-miR-587 hsa-miR-6819-3p hsa-miR-433-3p hsa-miR-7160-3p hsa-miR-4324 hsa-miR-548as-5p hsa-miR-2115-3p hsa-miR-6751-3p hsa-miR-3135a hsa-miR-7154-3p hsa-miR-7977 hsa-miR-7156-3p hsa-miR-6769b-5p
